SNORD99 (Homo sapiens): relations recorded in curated interaction databases

SNORD99 interacts with RNA28S5 (IntAct) [PMID 27184079].